microRNA set: AC025171.1
Species: Homo sapiens
Database: miEAA, NPInter mature

microRNAs (2):
- hsa-miR-106a-3p
- hsa-miR-196b-3p
